# response to mercury ion (GO:0046689)

Organism: Rattus norvegicus
Source: miEAA, GO Annotations indirect mature

microRNAs (1):
- rno-miR-133a-3p
